Organism: Canis lupus familiaris
Source: Gene Ontology annotations
Aspect: molecular function
Evidence codes: IBA biological aspect of ancestor; IEA electronic annotation

Genes annotated directly (3):
- CTSZ (cathepsin Z): enables, IEA
- MINDY1 (MINDY lysine 48 deubiquitinase 1): enables, IBA; IEA
- MINDY2 (MINDY lysine 48 deubiquitinase 2): enables, IBA; IEA

GO term: cysteine-type carboxypeptidase activity
Catalysis of the hydrolysis of a single C-terminal amino acid residue from a polypeptide chain by a mechanism in which the sulfhydryl group of a cysteine residue at the active center acts as a nucleophile.
Identifier: GO:0016807
Parent terms: is a carboxypeptidase activity; is a cysteine-type exopeptidase activity
